Organism: Mus musculus
Source: MSigDB 2026.2.Mm, Mammalian Phenotype Ontology

Members (8):
- Lhx1 (LIM homeobox protein 1)
- Nodal (nodal growth differentiation factor)
- Nr4a3 (nuclear receptor subfamily 4, group A, member 3)
- Fgfr1 (fibroblast growth factor receptor 1)
- Nsd1 (nuclear receptor-binding SET-domain protein 1)
- Tln1 (talin 1)
- Supt20 (SPT20 SAGA complex component)
- Drap1 (DR1 associated protein 1)

Gene list: MP_ABNORMAL_GASTRULATION_MOVEMENTS
failure of embryonic cells to migrate, or migrate to the appropriate target during the development and invagination of the primary germ layers
Exact source: MP:0002174
